Organism: Homo sapiens
Source: ChEA3 tissue library, muscle
Content: genes co-expressed with the factor in samples of this tissue

Co-expressed genes (300):
BCL6B CDH5 ESAM GJA4 TIE1 HSPA12B KANK3 DLL4 SH2D3C SCARF1 CD34 CBFA2T3 PRKACA PCDH12 RASIP1 ROBO4 SOX18 CYYR1 APLNR SYPL2 MAMSTR TTYH2 ARHGEF15 AC255361.1 DIPK2B
PALD1 RAMP2 TNNT3 SRL SEC14L1 COBL BLCAP MAFB CLEC14A GPIHBP1 RGMA ICAM2 CD93 TNNC2 FGD5 STIM1 CACNG1 TNNI2 GIMAP4 RASD2 TCF15 GIMAP6 NOTCH4 MAP6D1 ERG
ACHE SRPK3 STAT5B RANBP10 CLEC1A TCEA3 PDGFB SEMA6C FHL3 CNTFR SLN CARNS1 TMEM273 NEURL1B PECAM1 TAL1 TM4SF18 EMCN PPP3CB EEF1A2 PACSIN3 ECSCR SBK1 CMBL SEMA3G
GIMAP1 HADH OXA1L TM6SF1 DYRK1B ZNF423 MFNG PIK3C2B SOX13 CACNB1 ADSS1 MVB12B PROB1 DMTN MEOX1 RTN2 MEF2D GIMAP8 TSPAN7 TMEM143 CACNG6 MMRN2 LHX6 CD300LG COX4I2
JPH1 GAMT SLC24A3 STAC3 ECH1 LBX1 ADCYAP1R1 TRIP10 MYL11 SMTNL2 KREMEN1 CASQ1 KLHL38 PABPC4 GRAP SCN1B COX6A2 PTGES3L FXYD1 PAK1 GMPR SEMA4D DENND4B GIMAP7 MAOB
TMOD4 QDPR FOXO4 CTDNEP1 KCNA7 KCNT1 CA4 DGKZ SCN4B APOBEC2 USP2 MYOZ1 CERS1 TMEM38A DNAJA4 CNNM4 UGT3A1 STK25 DUSP8 BIN1 TRAP1 ARX TRIM54 NFATC1 TMEM52
SLC29A2 EHBP1L1 CRAT MYL1 FHOD1 GOT2 DUSP26 RNF144A ILRUN TRIM7 AKAP1 IPO13 ANK1 PLCD4 CALCR TDRD10 SGCA TBX1 LRRC20 PHYH CS PHKG1 CHKB-CPT1B RNF123 CAMK2B
COQ8A FITM1 RNASE1 TOB1 OSBPL1A NEURL1 ACADVL GPT PDK2 ADCY4 ABI3 PPP1R16B ASB12 TLE1 ANKRD23 IMPA2 THRA ALDH5A1 HJV ASB10 SATB1 MAPT ARK2C NDRG2 MLXIPL
LRRC14B FBP2 CNKSR1 DOCK6 PADI2 POU6F1 PIP4K2B PYGM TRAK1 GID4 CLCN1 PFKM ASB4 IDH2 TLE2 SPARCL1 RBFOX1 ANKRD65 VGLL2 ZNF853 ARHGEF7 ENO3 ACADS CLIC5 SPNS2
MLXIP AKT2 LDHD RPUSD4 FAM78B HEXD C2orf68 RPL3L HIF1AN MACROD1 CAMK2A MYOZ3 UBAC1 ADGRF5 VAPB AGTR1 DCAF6 RAD23A CKMT2 SAMM50 MLLT6 COQ9 CCM2L RNF157 DYNLL2
ORAI1 SCN4A WDR62 PPP1R1A P2RY2 SH2B2 LSM14B MYLK2 C19orf47 RORC SMOC2 CARM1 ADCY1 LMOD3 HSPB8 PGAM2 GPRC5B LGI4 MAST2 FXR1 GPT2 ASB8 KL GPD1 S100A1
C22orf39 PHF2 DOC2B PPM1J SMTNL1 TCAP OGDH MBP BCL2 NOL3 TECR EGFL7 NIPSNAP3B RASA4 CHRNA10 MYH14 SUN1 DNAJB6 EFCC1 STBD1 EEPD1 PLVAP ASB16 SCN3B PCDH1

Transcription factor: SOX7 (SRY-box transcription factor 7)
